# filariasis

Organism: Homo sapiens
Source: Rat Genome Database disease ontology annotations
Evidence codes: ISO sequence orthology

A parasitic helminthiasis infectious disease that involves parasitic infection of the lymphatics and subcutaneous tissue by nematodes of the superfamily Filarioidea.

Genes annotated directly (2):
- IL33R (interleukin 33 receptor): ISO PMID:27592711
- PRG2 (proteoglycan 2, pro eosinophil major basic protein): ISO PMID:24626328

Further genes annotated to more specific terms (5):
HLA-DPA1 HLA-DQA1 IL13 IL1R1 TLR4

Identifier: DOID:1080
Synonyms: disease due to superfamily Filarioidea; elaeophoriases; elaeophoriasis; Filariases; filarioidea infection; filarioidea infections
Parent terms: is a skin disease; is a lymphatic system disease; is a Spirurida Infections
Child terms with annotated genes: onchocerciasis (5)
